Organism: Homo sapiens
Source: Harmonizome dataset HPO Gene-Disease Associations
Set type: phenotype
Association: gene-phenotype associations by mapping disease genes to disease phenotypes
Measurement: association by data aggregation

Genes (8):
- CD27 (CD27 molecule)
- GATA2 (GATA binding protein 2)
- HOXA11 (homeobox A11)
- NOP10 (NOP10 ribonucleoprotein)
- PALB2 (partner and localizer of BRCA2)
- SRP72 (signal recognition particle 72)
- TERC (telomerase RNA component)
- TINF2 (TERF1 interacting nuclear factor 2)

Set: aplastic anemia
An anemia that is characterized by a deficiency of red blood cells, white blood cells and platelets produced by bone marrow. (Human Disease Ontology, DOID_12449)
Link: http://compbio.charite.de/hpoweb/showterm?id=HP:0001915
